GO term: membrane raft organization
Species: Homo sapiens
Database: Gene Ontology annotations
Description: A process that is carried out at the cellular level which results in the assembly, arrangement of constituent parts, or disassembly of membrane rafts, small (10-200 nm), heterogeneous, highly dynamic, sterol- and sphingolipid-enriched membrane domains that compartmentalize cellular processes.
Identifier: GO:0031579
Synonyms: lipid raft organization; membrane raft organisation
Parent terms: is a membrane organization
Child terms with annotated genes: membrane raft assembly (13); membrane raft distribution (6); plasma membrane raft organization (13)
Aspect: biological process
Evidence codes: IMP mutant phenotype; ISS sequence or structural similarity

Genes annotated directly (4):
- CAV3 (caveolin 3): involved in, ISS (occurs in cell of skeletal muscle)
- MYADM (myeloid associated differentiation marker): involved in, IMP PMID:21325632
- NPC1 (NPC intracellular cholesterol transporter 1): involved in, IMP PMID:23360953
- PPT1 (palmitoyl-protein thioesterase 1): involved in, IMP PMID:15929065

Further genes annotated to more specific terms (22):
FA2H, MAL, LAT, IQGAP1, CD2, S100A10, FLOT1, ABCA7, YJEFN3, CAV1, CAV2, PACSIN2, LRCH4, NAXE, ANXA2, COLEC12, PTPRC, ILK, MIR138-1, EMP2, CLN3, RFTN1
